Organism: Homo sapiens
Source: Harmonizome dataset PFOCR Pathway Figure Associations 2024
Set type: pathway
Association: protein-pathway associations extracted from figures in published literature
Measurement: association by literature curation

Genes (25):
- ADRB3 (adrenoceptor beta 3)
- ADRA2C (adrenoceptor alpha 2C)
- DGAT1 (diacylglycerol O-acyltransferase 1)
- CETP (cholesteryl ester transfer protein)
- LIPC (lipase C, hepatic type)
- ADRA1A (adrenoceptor alpha 1A)
- HRH2 (histamine receptor H2)
- ADRB2 (adrenoceptor beta 2)
- APOE (apolipoprotein E)
- HMGCR (3-hydroxy-3-methylglutaryl-CoA reductase)
- LRP1 (LDL receptor related protein 1)
- LDLR (low density lipoprotein receptor)
- ADRA2B (adrenoceptor alpha 2B)
- ADRB1 (adrenoceptor beta 1)
- APOC2 (apolipoprotein C2)
- PON2 (paraoxonase 2)
- FBP1 (fructose-bisphosphatase 1)
- PON3 (paraoxonase 3)
- APC (APC regulator of Wnt signaling pathway)
- HRH1 (histamine receptor H1)
- SCARB1 (scavenger receptor class B member 1)
- LPL (lipoprotein lipase)
- ADRA2A (adrenoceptor alpha 2A)
- APOC1 (apolipoprotein C1)
- ADRA1B (adrenoceptor alpha 1B)

Gene list: PMC1924866__F6
Striped view of multiple data types (Pathway Figure Optical Character Recognition, )
Study: PMC1924866
Link: https://pfocr.wikipathways.org/figures/PMC1924866__F6.html
